sinoatrial ring
Danio rerio, Alliance of Genome Resources curated wild-type expression

Ring of cardiac conduction tissue around the sinoatrial region of the heart tube that performs pacemaker function.

Identifier: ZFA:0005601
Parent terms: is a anatomical entity; is a portion of tissue; part of heart; part of cardiac conduction system
Aspect: zebrafish anatomy

Genes expressed here (3):
- isl1a (ISL LIM homeobox 1a): (Hatching:Long-pec, RNA in situ) PMID:31619590
- fzd9b (frizzled class receptor 9b): (Larval:Protruding-mouth, RNA in situ) PMID:29400650; (Hatching:Pec-fin, RNA in situ) PMID:29400650; 1 more
- shox2 (shox homeobox 2): (Larval:Protruding-mouth, RNA in situ) PMID:29400650; (Hatching:Long-pec, RNA in situ) PMID:29400650; 1 more
